Relations of Homo sapiens BFSP1 in curated interaction databases, through Pathway Commons

BFSP1 interacts with B9D1 (BioGRID) [PMID 33961781]; BFSP2 (IntAct/BioGRID/HPRD) [PMID 7504675, 28514442, 32296183, 33961781]; BICD2 (BioGRID) [PMID 33961781]; BIRC6 (BioGRID) [PMID 33961781]; BMERB1 (IntAct/BioGRID) [PMID 28514442, 33961781]; BYSL (IntAct/BioGRID) [PMID 32296183]; CCDC18 (BioGRID) [PMID 33961781]; CCDC185 (BioGRID) [PMID 33961781]; CCDC92 (BioGRID) [PMID 33961781]; CCHCR1 (IntAct/BioGRID) [PMID 32296183]; CEP63 (BioGRID) [PMID 33961781]; CIT (BioGRID) [PMID 33961781]; DCUN1D1 (IntAct/BioGRID) [PMID 21145461]; DISC1 (IntAct) [PMID 31413325]; DSCAM (IntAct) [PMID 35914814]; DSCR9 (IntAct) [PMID 35914814]; EMILIN1 (IntAct/BioGRID) [PMID 32296183]; EPS15L1 (BioGRID) [PMID 33961781]; GOLGA3 (BioGRID) [PMID 33961781]; HAUS1 (BioGRID) [PMID 33961781]; HIRIP3 (BioGRID) [PMID 33961781]; ITSN1 (IntAct) [PMID 35914814]; KIFC3 (IntAct/BioGRID) [PMID 32296183]; KLC2 (BioGRID) [PMID 33961781]; KRT19 (BioGRID) [PMID 34079125].
BFSP1 interacts with KRT27 (IntAct/BioGRID) [PMID 32296183, 33961781]; KRT31 (BioGRID) [PMID 33961781]; KXD1 (BioGRID) [PMID 33961781]; LINC00839 (BioGRID) [PMID 30631154]; MIS18A (IntAct/BioGRID) [PMID 28514442, 33961781]; MPHOSPH9 (BioGRID) [PMID 33961781]; NCLN (BioGRID) [PMID 33961781]; NUP54 (IntAct/BioGRID) [PMID 28514442, 33961781]; NUP62 (IntAct/BioGRID) [PMID 25416956, 32296183]; PCM1 (BioGRID) [PMID 33961781]; PIBF1 (BioGRID) [PMID 33961781]; PRKN (BioGRID) [PMID 35256949]; RABGAP1L (BioGRID) [PMID 33961781]; RET (BioGRID) [PMID 33961781]; SASS6 (BioGRID) [PMID 33961781]; SCLT1 (BioGRID) [PMID 33961781]; SNAPIN (IntAct/BioGRID) [PMID 32296183]; SPAG5 (BioGRID) [PMID 33961781]; SPDL1 (BioGRID) [PMID 33961781]; SYCE1 (BioGRID) [PMID 33961781]; TNIP1 (BioGRID) [PMID 33961781]; TRIM9 (BioGRID) [PMID 33961781]; USHBP1 (IntAct/BioGRID) [PMID 32296183]; USP4 (BioGRID) [PMID 33961781]; VIM (BioGRID/HPRD) [PMID 1478967, 1918147].
BFSP1 interacts with ZWINT (IntAct/BioGRID) [PMID 32296183, 33961781].